GO term: rRNA (guanine-N2-)-methyltransferase activity
Species: Arabidopsis thaliana
Database: Gene Ontology annotations
Description: Catalysis of the reaction: S-adenosyl-L-methionine + rRNA = S-adenosyl-L-homocysteine + rRNA containing N2-methylguanine.
Identifier: GO:0008990
Parent terms: is a N-methyltransferase activity; is a rRNA (guanine) methyltransferase activity
Child terms with annotated genes: 16S rRNA (guanine(966)-N(2))-methyltransferase activity (1)
Aspect: molecular function
Evidence codes: IDA direct assay

Genes annotated directly (1):
- AT3G28460 (methyltransferase): enables, IDA PMID:34015128
